autosomal dominant craniometaphyseal dysplasia
Xenopus tropicalis, Alliance of Genome Resources disease annotations

A craniometaphyseal dysplasia that has material basis in heterozygous mutation in the ANKH gene on chromosome 5p15.

Identifier: DOID:0080801
Synonyms: CMDD; CMDJ; CRANIOMETADIAPHYSEAL DYSPLASIA WORMIAN BONE TYPE; craniometaphyseal dysplasia, dominant type; craniometaphyseal dysplasia, Jackson type
Parent terms: is a autosomal dominant disease; is a craniometaphyseal dysplasia
Evidence codes: IEA electronic annotation

Associated genes (1):
- ankh (ANKH inorganic pyrophosphate transport regulator): implicated via orthology, IEA based on ANKH (Hsa)
